microRNA set: CAGGGAG
Species: Homo sapiens
Database: miEAA, miRBase Seed family mature

microRNAs (3):
hsa-miR-4270, hsa-miR-6754-5p, hsa-miR-4441
